GOBP_PROTEIN_LOCALIZATION_TO_CELL_CELL_JUNCTION
Mus musculus, MSigDB 2026.2.Mm, GO biological process

protein localization to cell-cell junction

Exact source: GO:0150105

Members (31):
- Dsp (desmoplakin)
- Actg1 (actin, gamma, cytoplasmic 1)
- Ctnnd1 (catenin delta 1)
- Sptbn4 (spectrin beta, non-erythrocytic 4)
- Hepacam (hepatocyte cell adhesion molecule)
- Tjp2 (tight junction protein 2)
- Cttn (cortactin)
- Scrib (scribbled planar cell polarity)
- F11r (F11 receptor)
- Mapk9 (mitogen-activated protein kinase 9)
- Actb (actin, beta)
- Cgnl1 (cingulin-like 1)
- Tjp1 (tight junction protein 1)
- Pecam1 (platelet/endothelial cell adhesion molecule 1)
- Zdhhc7 (zinc finger, DHHC domain containing 7)
- Mapk8 (mitogen-activated protein kinase 8)
- Mpp7 (membrane protein, palmitoylated 7 (MAGUK p55 subfamily member 7))
- Jak1 (Janus kinase 1)
- Vcl (vinculin)
- Pak2 (p21 (RAC1) activated kinase 2)
- Lsr (lipolysis stimulated lipoprotein receptor)
- Ank3 (ankyrin 3, epithelial)
- Flna (filamin, alpha)
- Actn4 (actinin alpha 4)
- Ildr1 (immunoglobulin-like domain containing receptor 1)
- Tjp3 (tight junction protein 3)
- Cdh5 (cadherin 5)
- Arhgef18 (Rho/Rac guanine nucleotide exchange factor 18)
- Dlg5 (discs large MAGUK scaffold protein 5)
- Dsg3 (desmoglein 3)
- Dsg2 (desmoglein 2)
